Organism: Homo sapiens
Source: Harmonizome
Gene-disease associations curated from genetic association studies

carcinoma; gastritis; helicobacter infections; metaplasia; stomach neoplasms: IL1B, IL1RN
  disease cluster belonging to disease group cancer (Genetic Association Database)
susceptibility to tuberculosis: SLC11A1
  disease cluster belonging to disease group infection (Genetic Association Database)
carbamazepine hypersensitivity: HLA-DQA1, HLA-DRA, TNF
  disease cluster belonging to disease group unknown (Genetic Association Database)
protein s deficiency: MTHFR, PROS1
insulin-like growth factor binding protein 4: SORCS2
  disease cluster belonging to disease group metabolic (Genetic Association Database)
breast neoplasms; cell transformation, neoplastic; heart diseases; mammary neoplasms; neoplasms, experimental: ERBB2
  disease cluster belonging to disease group cancer (Genetic Association Database)
alpha thalassemia; alpha-thalassemia; hydrops fetalis: HBB
  disease cluster belonging to disease group unknown (Genetic Association Database)
cardiovascular diseases; diabetic nephropathies: PPARG
  disease cluster belonging to disease group cardiovascular (Genetic Association Database)
diarrhea; familial mediterranean fever; pain; stomatitis, aphthous: MEFV, MVK, TNFRSF1A
  disease cluster belonging to disease group unknown (Genetic Association Database)
breast neoplasms; lung neoplasms; mammary neoplasms; neoplasm of lung: GSTM1, TP53
  disease cluster belonging to disease group cancer (Genetic Association Database)
alcoholism; stress: DRD2
  disease cluster belonging to disease group chemdependency (Genetic Association Database)
angina pectoris; hyperlipidemias; myocardial infarction: APOE
  disease cluster belonging to disease group cardiovascular (Genetic Association Database)
carcinoma, squamous cell; cell transformation, neoplastic; skin neoplasms; squamous cell carcinoma: MTHFR, VDR
  disease cluster belonging to disease group cancer (Genetic Association Database)
diabetes, type 2; cholesterol, ldl; glucose tolerance; blood pressure, arterial; glycosylated hemoglobin a1: RETN
  disease cluster belonging to disease group metabolic (Genetic Association Database)
ventricular remodeling: ACE, ESR1, PTGIS
  disease cluster belonging to disease group cardiovascular (Genetic Association Database)
heart rate variability: ACE
  disease cluster belonging to disease group cardiovascular (Genetic Association Database)
asthma; aspirin intolerance: LTC4S
  disease cluster belonging to disease group immune (Genetic Association Database)
thryoiditis, chronic lymphocytic: HLA-DQB1, HLA-DRB1
  disease cluster belonging to disease group immune (Genetic Association Database)
pathological myopia: HLA-DPB1
brain neoplasms; oligodendroglioma: MDM2, TP53
  disease cluster belonging to disease group cancer (Genetic Association Database)
chronic renal failure; glomerulonephritis, iga; iga glomerulonephritides; kidney failure, chronic: ACE, AGT, AGTR1, CCR5
  disease cluster belonging to disease group unknown (Genetic Association Database)
plasma folate: MTHFR
  disease cluster belonging to disease group unknown (Genetic Association Database)
memory disorders; recurrence: WWC1
  disease cluster belonging to disease group neurological (Genetic Association Database)
thromboembolism; thrombosis: F2, F5
  disease cluster belonging to disease group cardiovascular (Genetic Association Database)
addison disease; addison's disease; diabetes mellitus, insulin-dependent; diabetes mellitus, type 1; graves disease; graves' disease; hashimoto disease; polyendocrinopathies, autoimmune: INS
  disease cluster belonging to disease group immune (Genetic Association Database)
plasma il-6 levels: IL6
  disease cluster belonging to disease group other (Genetic Association Database)
lipoprotein; lipids: APOE, PON1, SLC27A1
  disease cluster belonging to disease group metabolic (Genetic Association Database)
diabetes mellitus, type 2; diabetes, gestational: GCK, HNF4A, PPARG
  disease cluster belonging to disease group metabolic (Genetic Association Database)
diabetes, type 2; kidney failure, chronic: HNF4A
  disease cluster belonging to disease group metabolic (Genetic Association Database)
myocardial infarct; diabetes, type 2: ACE, APOA1, APOC3, CETP, MTR, MTHFR
  disease cluster belonging to disease group cardiovascular (Genetic Association Database)

Collection: GAD Gene-Disease Associations
